Organism: Rattus norvegicus
Source: Gene Ontology annotations
Aspect: biological process
Evidence codes: IEA electronic annotation; ISO sequence orthology; ISS sequence or structural similarity

Genes annotated directly (1):
- Bok (BCL2 family apoptosis regulator BOK): involved in, ISS; IEA; ISO

Further genes annotated to more specific terms (25):
- Dedd2 (death effector domain containing 2)
- Kdm4a (lysine demethylase 4A)
- Col6a1 (collagen type VI alpha 1 chain)
- Ern2 (endoplasmic reticulum to nucleus signaling 2)
- Gper1 (G protein-coupled estrogen receptor 1)
- Foxl2 (forkhead box L2)
- Acvr1c (activin A receptor type 1C)
- Hnf1a (HNF1 homeobox A)
- Dffa (DNA fragmentation factor subunit alpha)
- Dnase1l3 (deoxyribonuclease 1L3)
- Cck (cholecystokinin)
- Cdk5rap3 (CDK5 regulatory subunit associated protein 3)
- Dnase2b (deoxyribonuclease 2 beta)
- Cd24 (CD24 molecule)
- Blcap (BLCAP, apoptosis inducing factor)
- Dffb (DNA fragmentation factor subunit beta)
- Vps54 (VPS54 subunit of GARP complex)
- Exog (exo/endonuclease G)
- Acin1 (apoptotic chromatin condensation inducer 1)
- Nme1 (NME/NM23 nucleoside diphosphate kinase 1)
- Blvra (biliverdin reductase A)
- Endog (endonuclease G)
- Top2a (DNA topoisomerase II alpha)
- Sharpin (SHANK-associated RH domain interactor)
- Dnase2 (deoxyribonuclease 2, lysosomal)

GO term: cellular component disassembly involved in execution phase of apoptosis
The breakdown of structures such as organelles, proteins, or other macromolecular structures during apoptosis.
Identifier: GO:0006921
Parent terms: is a cellular component disassembly; part of execution phase of apoptosis
Child terms with annotated genes: apoptotic nuclear changes (25)
